Sphingolipid Metabolism
Homo sapiens, SMPDB, Enrichment Map gene sets

Identifier: SMP0000034

Genes (23):
- SPTLC2 (serine palmitoyltransferase long chain base subunit 2)
- ENPP7 (ectonucleotide pyrophosphatase/phosphodiesterase 7)
- GALC (galactosylceramidase)
- B4GALT6 (beta-1,4-galactosyltransferase 6)
- SPHK2 (sphingosine kinase 2)
- NEU3 (neuraminidase 3)
- UGCG (UDP-glucose ceramide glucosyltransferase)
- UGT8 (UDP glycosyltransferase 8)
- SGMS1 (sphingomyelin synthase 1)
- ACER3 (alkaline ceramidase 3)
- KDSR (3-ketodihydrosphingosine reductase)
- GLB1 (galactosidase beta 1)
- GLA (galactosidase alpha)
- SGPP2 (sphingosine-1-phosphate phosphatase 2)
- GBA1 (glucosylceramidase beta 1)
- ARSA (arylsulfatase A)
- SPTLC1 (serine palmitoyltransferase long chain base subunit 1)
- ACER1 (alkaline ceramidase 1)
- CERK (ceramide kinase)
- SGPL1 (sphingosine-1-phosphate lyase 1)
- GAL3ST1 (galactose-3-O-sulfotransferase 1)
- DEGS2 (delta 4-desaturase, sphingolipid 2)
- PLPP1 (phospholipid phosphatase 1)
